Organism: Mus musculus
Source: MSigDB 2026.2.Mm, tumour phenotype ontology

Members (96):
Abraxas1 Actb Apc Apex1 Arid4a Asxl1 Atad5 Atm Becn1 Bub1 Bub1b Cdkn1a Cdkn2a Cdkn2b Cdkn2c Cop1 Crebbp Cul9 Cytip Dclre1a Dgkd Dkc1 E2f1 Exo1 Fasl
Fbxo4 Fdx1 Fdxr Fen1 Flt3 Foxn1 Foxo3 Gpx7 Hat1 Hic1 Htatip2 Ifng Ing2 Kras Lats1 Lpo Lzts1 Mad1l1 Mdm2 Met Mif Mir146 Mmp8 Msh2 Nf1
Nf2 Nfe2 Nsmce2 Pinx1 Plk1 Plk3 Pms2 Pold1 Pole Prdm2 Prdx1 Prf1 Prkar1a Psmb9 Ptch1 Ptprz1 Ranbp2 Rbm38 Rcbtb2 Recql4 Rnf8 S100a4 Sav1 Slc29a3 Slc33a1
Smarca4 Smarcb1 Smurf2 Sptbn1 Srpx Ssbp2 Stag1 Stk4 Suz12 Tnk1 Trim62 Trp53 Trp53bp2 Trp63 Trp73 Tsc1 Tsc2 Tusc2 Usp44 Wif1 Wwox

Set: MPT_INCREASED_SARCOMA_INCIDENCE
greater than the expected number of a connective tissue neoplasm associated with the proliferation of embryonically-derived mesodermal cells, occurring in a specific population in a given time period
Exact source: MP:0002032
